Set: yac1
Species: Homo sapiens
Database: Enrichr library Jensen TISSUES
Set type: genes or proteins expressed in a tissue or cell type
Resource: http://tissues.jensenlab.org/

Genes (13):
- H2AC18 (H2A clustered histone 18)
- KLRB1 (killer cell lectin like receptor B1)
- PRF1 (perforin 1)
- H2BC21 (H2B clustered histone 21)
- GZMB (granzyme B)
- GZMA (granzyme A)
- PTPRC (protein tyrosine phosphatase receptor type C)
- H2AC20 (H2A clustered histone 20)
- PGM3 (phosphoglucomutase 3)
- CD8A (CD8 subunit alpha)
- STAG1 (STAG1 cohesin complex component)
- THY1 (Thy-1 cell surface antigen)
- AK5 (adenylate kinase 5)
